GO0006631 fatty acid metabolic process
Mus musculus, miEAA, miRWalk GO mature

microRNAs (19):
mmu-miR-149-5p mmu-let-7b-5p mmu-miR-7b-5p mmu-miR-758-3p mmu-miR-15a-5p mmu-miR-136-5p mmu-miR-26a-5p mmu-miR-375-3p mmu-miR-425-5p mmu-miR-181a-5p mmu-miR-324-3p mmu-miR-24-3p mmu-miR-541-5p mmu-miR-466h-5p mmu-miR-223-3p mmu-miR-362-5p mmu-miR-34b-5p mmu-miR-340-5p mmu-miR-124-3p
